Relations of Homo sapiens PPIAL4C in curated interaction databases, through Pathway Commons

PPIAL4C interacts with CD151 (BioGRID) [PMID 33961781]; DUSP9 (BioGRID) [PMID 27432908]; H1-1 (IntAct/BioGRID) [PMID 30021884]; HMGN2 (IntAct/BioGRID) [PMID 30021884]; LAGE3 (BioGRID) [PMID 33961781]; MED17 (BioGRID) [PMID 33961781]; PPIAL4G (BioGRID) [PMID 28514442]; SERPINB9 (BioGRID) [PMID 33961781].